OR2T6 (Homo sapiens): relations recorded in curated interaction databases

OR2T6 interacts with ADGRG2 (HPRD) [PMID 15174051]; ADRA1B (HPRD) [PMID 15174051]; AGA (HPRD) [PMID 15174051]; AHSG (HPRD) [PMID 15174051]; ALB (IntAct/BioGRID/HPRD) [PMID 15174051]; AMPD3 (HPRD) [PMID 15174051]; AP1M1 (HPRD) [PMID 15174051]; AP4E1 (HPRD) [PMID 15174051]; APOA1 (HPRD) [PMID 15174051]; APOA2 (HPRD) [PMID 15174051]; APOA4 (HPRD) [PMID 15174051]; APOC1 (HPRD) [PMID 15174051]; APOC2 (HPRD) [PMID 15174051]; APOC3 (HPRD) [PMID 15174051]; APOE (HPRD) [PMID 15174051]; ATM (HPRD) [PMID 15174051]; BBC3 (HPRD) [PMID 15174051]; CABLES1 (HPRD) [PMID 15174051]; CAMTA1 (HPRD) [PMID 15174051]; CDC45 (HPRD) [PMID 15174051]; CDCP1 (HPRD) [PMID 15174051]; CEP44 (HPRD) [PMID 15174051]; CFB (HPRD) [PMID 15174051]; CFD (HPRD) [PMID 15174051]; CFH (HPRD) [PMID 15174051].
OR2T6 interacts with CHKB (HPRD) [PMID 15174051]; CLCA2 (HPRD) [PMID 15174051]; CNOT1 (HPRD) [PMID 15174051]; CRB1 (HPRD) [PMID 15174051]; CROT (HPRD) [PMID 15174051]; CST3 (HPRD) [PMID 15174051]; CTSL (HPRD) [PMID 15174051]; DCD (HPRD) [PMID 15174051]; DERL1 (HPRD) [PMID 15174051]; DGKG (HPRD) [PMID 15174051]; DICER1 (HPRD) [PMID 15174051]; DMD (HPRD) [PMID 15174051]; F2 (HPRD) [PMID 15174051]; F7 (HPRD) [PMID 15174051]; FGA (HPRD) [PMID 15174051]; FN1 (HPRD) [PMID 15174051]; GABBR1 (HPRD) [PMID 15174051]; GARIN5B (HPRD) [PMID 15174051]; GCN1 (HPRD) [PMID 15174051]; GFAP (HPRD) [PMID 15174051]; GJC2 (HPRD) [PMID 15174051]; GRAP2 (HPRD) [PMID 15174051]; GSN (HPRD) [PMID 15174051]; HP (HPRD) [PMID 15174051]; HPX (HPRD) [PMID 15174051].
OR2T6 interacts with IGDCC4 (HPRD) [PMID 15174051]; IGHG1 (HPRD) [PMID 15174051]; IGKC (HPRD) [PMID 15174051]; ITGA2 (HPRD) [PMID 15174051]; ITGB5 (HPRD) [PMID 15174051]; ITIH1 (HPRD) [PMID 15174051]; JARID2 (HPRD) [PMID 15174051]; KCNMA1 (HPRD) [PMID 15174051]; KLK3 (HPRD) [PMID 15174051]; KRT1 (HPRD) [PMID 15174051]; KRT10 (HPRD) [PMID 15174051]; KRT13 (HPRD) [PMID 15174051]; KRT14 (HPRD) [PMID 15174051]; KRT16 (HPRD) [PMID 15174051]; KRT5 (HPRD) [PMID 15174051]; KRT6A (HPRD) [PMID 15174051]; KRT6B (HPRD) [PMID 15174051]; KRT9 (HPRD) [PMID 15174051]; LAT (HPRD) [PMID 15174051]; LDB3 (HPRD) [PMID 15174051]; MIA2 (HPRD) [PMID 15174051]; MYL4 (HPRD) [PMID 15174051]; NCOA3 (HPRD) [PMID 15174051]; NLRC4 (HPRD) [PMID 15174051]; NPHS1 (HPRD) [PMID 15174051].
OR2T6 interacts with OBSL1 (HPRD) [PMID 15174051]; OR3A2 (HPRD) [PMID 15174051]; OR8D2 (HPRD) [PMID 15174051]; PALB2 (HPRD) [PMID 15174051]; PCDH1 (HPRD) [PMID 15174051]; PCED1B (HPRD) [PMID 15174051]; PDE4B (HPRD) [PMID 15174051]; PDZRN4 (HPRD) [PMID 15174051]; PEG3 (HPRD) [PMID 15174051]; PF4V1 (HPRD) [PMID 15174051]; PLA2G4F (HPRD) [PMID 15174051]; PLAG1 (HPRD) [PMID 15174051]; POU6F2 (HPRD) [PMID 15174051]; PPBP (HPRD) [PMID 15174051]; PRG4 (HPRD) [PMID 15174051]; PRSS3 (HPRD) [PMID 15174051]; QTRT2 (HPRD) [PMID 15174051]; RANBP2 (HPRD) [PMID 15174051]; RANBP3 (HPRD) [PMID 15174051]; RESF1 (HPRD) [PMID 15174051]; RLF (HPRD) [PMID 15174051]; RYR2 (HPRD) [PMID 15174051]; SACS (HPRD) [PMID 15174051]; SCAF1 (HPRD) [PMID 15174051]; SCN5A (HPRD) [PMID 15174051].
OR2T6 interacts with SEC61B (HPRD) [PMID 15174051]; SEMA6C (HPRD) [PMID 15174051]; SERPING1 (HPRD) [PMID 15174051]; SETX (HPRD) [PMID 15174051]; SGO2 (HPRD) [PMID 15174051]; SH3BP5 (HPRD) [PMID 15174051]; SLA2 (HPRD) [PMID 15174051]; SLC1A5 (HPRD) [PMID 15174051]; SLC25A13 (HPRD) [PMID 15174051]; SLC9A8 (HPRD) [PMID 15174051]; SORBS3 (HPRD) [PMID 15174051]; SPAST (HPRD) [PMID 15174051]; SPATA31A7 (HPRD) [PMID 15174051]; ST13 (HPRD) [PMID 15174051]; THRAP3 (HPRD) [PMID 15174051]; TIAM1 (HPRD) [PMID 15174051]; TLN2 (HPRD) [PMID 15174051]; TMEM115 (HPRD) [PMID 15174051]; TRAPPC11 (HPRD) [PMID 15174051]; TSC22D1 (HPRD) [PMID 15174051]; TTN (HPRD) [PMID 15174051]; TTPAL (HPRD) [PMID 15174051]; TTR (HPRD) [PMID 15174051]; ZNF232 (HPRD) [PMID 15174051]; ZNF292 (HPRD) [PMID 15174051].